U2-type post-mRNA release spliceosomal complex
Danio rerio, Gene Ontology annotations

A spliceosomal complex that is formed following the release of the spliced product from the post-spliceosomal complex and contains the excised intron and the U2, U5 and U6 snRNPs.

Identifier: GO:0071008
Synonyms: major post-mRNA release spliceosomal complex; U2/U5/U6 snRNP complex; U2/U5/U6 tri-snRNP complex
Parent terms: is a U2-type spliceosomal complex; is a post-mRNA release spliceosomal complex
Aspect: cellular component
Evidence codes: IBA biological aspect of ancestor

Genes annotated directly (1):
- tfip11 (tuftelin interacting protein 11): part of, IBA
